# JNK cascade

Organism: Homo sapiens
Source: Harmonizome dataset GO Biological Process Annotations 2025
Set type: biological process
Association: gene-biological process associations from curated gene annotations
Measurement: association by literature curation

An intracellular protein kinase cascade containing at least a JNK (a MAPK), a JNKK (a MAPKK) and a JUN3K (a MAP3K). The cascade can also contain two additional tiers: the upstream MAP4K and the downstream MAP Kinase-activated kinase (MAPKAPK). The kinases in each tier phosphorylate and activate the kinases in the downstream tier to transmit a signal within a cell. (Gene Ontology, GO_0007254)

Genes (35):
GPS1, MAP4K3, RIPK2, MAP3K10, GPS2, ARHGEF6, MAP3K13, MAP3K15, MAP4K2, FGF14, SH2D3A, CRKL, MAPK8, MINK1, MAP3K6, MAPK9, MAPK8IP2, MAP4K1, MAP3K5, MAPK8IP1, TNFRSF19, DAXX, MAP2K4, MAPK10, DUSP9,
MAP3K12, FGF12, LRRK2, SH2D3C, MAP2K7, MAP3K20, MAP3K7, MAP3K11, TRIB1, PTGER4

Link: http://amigo.geneontology.org/amigo/term/GO:0007254
